Disease: monilethrix 1
Species: Homo sapiens
Database: Rat Genome Database disease ontology annotations
Description: A hair disease that is characterized by beading of the hair shaft caused by periodic constrictions and that has material basis in heterozygous mutation in the hair cortex keratin gene KRT86 on chromosome 12q13.
Identifier: DOID:0061145
Synonyms: MNLIX1
Parent terms: is a monilethrix
Evidence codes: IAGP association of genotype and phenotype

Genes annotated directly (2):
- KRT83 (keratin 83): IAGP from ClinVar PMID:25741868
- KRT86 (keratin 86): IAGP from ClinVar; IAGP from OMIM; IAGP from ClinVar PMID:10469314; 1 more
